hsa-miR-526a-3p
Homo sapiens, DIANA-TarBase v9

Targets supported by HITS-CLIP (56):
AACS, ANKH, AP2B1, ATP13A1, CAMK2G, CAMTA1, CD47, CLPX, CNR1, CPE, CYP4X1, DLC1, DNAJB9, DRG2, EIF4ENIF1, ENAH, ENSG00000241489, FAF1, GLCCI1, HERC1, HIPK3, IDS, KLHL13, LNPK, LRP6,
LRRC7, LRRTM2, MAP1B, MAP2, MEF2C, MOSPD2, MSI2, MTDH, NDFIP1, NRXN1, PDE7A, PEG10, PITPNA, PPM1L, PPP1R12A, PRRC2C, RYBP, SAMHD1, SATB2, SCO1, SENP6, SIPA1L1, SLC25A5, SLC3A2, SLIT2,
SOCS5, SPRED1, SULT4A1, SYNRG, TRMT5, YTHDF3
